# ubiquitin-protein transferase activator activity

Organism: Gallus gallus
Source: Gene Ontology annotations
Aspect: molecular function
Evidence codes: IEA electronic annotation

Binds to and increases the activity of a ubiquitin-protein transferase.

Genes annotated directly: enables, IEA (5):
CBX8 CDC20 FBXW7 CDC20B FZR1

Further genes annotated to more specific terms (2):
ENTREP1 PEX12

Identifier: GO:0097027
Parent terms: is a enzyme activator activity; is a ubiquitin-protein transferase regulator activity
Child terms with annotated genes: ubiquitin ligase activator activity (4)
